Transcription factor: FOXO3 (forkhead box O3)
Species: Homo sapiens
Database: TransmiR v3, literature

Activated microRNAs (12):
- hsa-mir-30a: SKBR3;BT474, ChIP, Luciferase reporter assay; PMID 33976188
- hsa-mir-34b: PMID 25578861
- hsa-mir-338: MDA-MB-231;BT549, ChIP, Luciferase reporter assay; PMID 33262463
- hsa-mir-622: PMID 26528854
- hsa-mir-30d: PMID 23416459
- hsa-mir-128-1: SKBR3;BT474, ChIP, Luciferase reporter assay; PMID 33976188
- hsa-let-7b: PMID 28398822
- hsa-mir-34c: PMID 25578861
- hsa-mir-29: MDA-MB-231;BT549, ChIP, Luciferase reporter assay; PMID 33262463
- hsa-mir-1: PMID 19933931
- hsa-let-7c: HEK-293T, ChIP; PMID 28398822
- hsa-mir-34a: PMID 28250026

Repressed microRNAs (2):
- hsa-mir-633: SGC-7901;HEK-293T, ChIP; PMID 30628514
- hsa-mir-21: LX-2;HEK-293T, ChIP, Luciferase reporter assay; SH-SY5Y, Luciferase reporter assay; feedback loop; PMID 33734029, 35405317, 20371612
